Organism: Homo sapiens
Source: MSigDB 2026.2.Hs, GO biological process

Members (11):
AUH, BCAT1, BCAT2, BCKDHB, BCKDK, DBT, HMGCL, HMGCLL1, IVD, MCCC1, MCCC2

Set: GOBP_L_LEUCINE_METABOLIC_PROCESS
L-leucine metabolic process
Exact source: GO:0006551
